microRNA set: semaphorin-plexin signaling pathway involved in neuron projection guidance (GO:1902285)
Species: Homo sapiens
Database: miEAA, GO Annotations indirect mature

microRNAs (58):
- hsa-miR-1-3p
- hsa-miR-10b-5p
- hsa-miR-124-3p
- hsa-miR-1277-5p
- hsa-miR-148a-3p
- hsa-miR-149-3p
- hsa-miR-152-3p
- hsa-miR-16-5p
- hsa-miR-181a-5p
- hsa-miR-185-3p
- hsa-miR-186-5p
- hsa-miR-1908-5p
- hsa-miR-190a-3p
- hsa-miR-196a-5p
- hsa-miR-206
- hsa-miR-218-5p
- hsa-miR-223-3p
- hsa-miR-26a-5p
- hsa-miR-3145-3p
- hsa-miR-3154
- hsa-miR-3163
- hsa-miR-3179
- hsa-miR-320a-3p
- hsa-miR-331-3p
- hsa-miR-335-5p
- hsa-miR-338-3p
- hsa-miR-338-5p
- hsa-miR-369-3p
- hsa-miR-374a-5p
- hsa-miR-374b-5p
- hsa-miR-374c-5p
- hsa-miR-3937
- hsa-miR-4434
- hsa-miR-4516
- hsa-miR-4656
- hsa-miR-4706
- hsa-miR-4728-5p
- hsa-miR-4749-5p
- hsa-miR-4755-3p
- hsa-miR-486-5p
- hsa-miR-5011-5p
- hsa-miR-5692b
- hsa-miR-5692c
- hsa-miR-5703
- hsa-miR-6083
- hsa-miR-6085
- hsa-miR-655-3p
- hsa-miR-656-3p
- hsa-miR-663a
- hsa-miR-6770-5p
- hsa-miR-6777-5p
- hsa-miR-6785-5p
- hsa-miR-6787-5p
- hsa-miR-6813-5p
- hsa-miR-6878-5p
- hsa-miR-6883-5p
- hsa-miR-6889-5p
- hsa-miR-9-5p
